# polyamine transmembrane transporter activity (GO:0015203)

Organism: Homo sapiens
Source: miEAA, GO Annotations indirect mature

microRNAs (85):
hsa-miR-103a-3p, hsa-miR-107, hsa-miR-122-5p, hsa-miR-1227-3p, hsa-miR-1251-5p, hsa-miR-1257, hsa-miR-1276, hsa-miR-1287-3p, hsa-miR-1301-3p, hsa-miR-133a-3p, hsa-miR-133b, hsa-miR-142-5p, hsa-miR-146a-5p, hsa-miR-146b-5p, hsa-miR-150-5p, hsa-miR-15a-5p, hsa-miR-15b-5p, hsa-miR-16-5p, hsa-miR-182-5p, hsa-miR-1827, hsa-miR-193b-3p, hsa-miR-195-5p, hsa-miR-3163, hsa-miR-340-5p, hsa-miR-34a-3p,
hsa-miR-3617-3p, hsa-miR-3650, hsa-miR-3659, hsa-miR-3929, hsa-miR-4252, hsa-miR-4282, hsa-miR-4286, hsa-miR-4293, hsa-miR-4311, hsa-miR-4478, hsa-miR-4480, hsa-miR-4497, hsa-miR-455-5p, hsa-miR-4649-3p, hsa-miR-4666a-3p, hsa-miR-4679, hsa-miR-4722-5p, hsa-miR-4768-3p, hsa-miR-4786-3p, hsa-miR-4790-3p, hsa-miR-4793-3p, hsa-miR-485-5p, hsa-miR-5002-5p, hsa-miR-5009-3p, hsa-miR-5047,
hsa-miR-5186, hsa-miR-545-3p, hsa-miR-548c-3p, hsa-miR-550b-2-5p, hsa-miR-551b-5p, hsa-miR-5586-3p, hsa-miR-5590-3p, hsa-miR-5591-3p, hsa-miR-5684, hsa-miR-5692a, hsa-miR-583, hsa-miR-589-5p, hsa-miR-590-3p, hsa-miR-595, hsa-miR-596, hsa-miR-615-3p, hsa-miR-6513-3p, hsa-miR-6516-5p, hsa-miR-660-5p, hsa-miR-661, hsa-miR-665, hsa-miR-6729-3p, hsa-miR-6808-5p, hsa-miR-6884-5p, hsa-miR-6893-5p,
hsa-miR-7153-5p, hsa-miR-7156-3p, hsa-miR-7160-5p, hsa-miR-759, hsa-miR-7703, hsa-miR-7843-3p, hsa-miR-9-3p, hsa-miR-922, hsa-miR-940, hsa-miR-98-5p
